Organism: Caenorhabditis elegans
Source: WormEnrichr library Gene Interaction Hubs BioGRID 2018
Set type: interaction partners of the named gene

Genes (24):
- col-184 (Nematode cuticle collagen N-terminal domain-containing protein)
- csnk-1 (Casein kinase I gamma)
- dpy-22 (Mediator of RNA polymerase II transcription subunit 12)
- egl-27 (Egg-laying defective protein 27;GATA-type domain-containing protein)
- eps-8 (SAM domain-containing protein;SH3 domain-containing protein)
- F22B3.8 (Tyrosine-protein kinase)
- gei-13 (Gex-3-interacting protein 13)
- hgrs-1 (Hepatocyte growth factor-regulated tyrosine kinase substrate)
- kin-4 (non-specific serine/threonine protein kinase)
- lin-40 (DIOX_N domain-containing protein;ELM2 domain-containing protein)
- mif-2 (MIF-like protein mif-2)
- mys-1 (Histone acetyltransferase Tip60 homolog)
- ncr-1 (NPC intracellular cholesterol transporter 1 homolog 1)
- nhr-49 (NR LBD domain-containing protein;Nuclear hormone receptor family member nhr-49)
- nob-1 (Homeobox protein nob-1)
- pha-1 (F-box domain-containing protein;FTH domain-containing protein)
- pole-3 (DNA polymerase epsilon subunit 3)
- pptr-2 (Serine/threonine protein phosphatase 2A regulatory subunit)
- ref-1 (Regulator of fusion ref-1)
- rga-2 (Rho GTPase-activating protein 20)
- swsn-3 (HMG box domain-containing protein)
- trr-1 (Transcription-associated protein 1)
- ubc-18 (Ubiquitin-conjugating enzyme E2 ubc-18)
- unc-52 (Basement membrane proteoglycan;Basement membrane-specific heparan sulfate proteoglycan core protein;Ig-like domain-containing protein)

Gene set: efl-1
